Organism: Arabidopsis thaliana
Source: Gene Ontology annotations
Aspect: molecular function
Evidence codes: EXP inferred from experiment; IBA biological aspect of ancestor; IEA electronic annotation; IMP mutant phenotype; ISA sequence alignment; TAS traceable author statement

Genes annotated directly (2):
- ICS2: enables, IMP PMID:18451262; IEA; IBA
- EDS16: enables, IMP PMID:11734859; TAS PMID:11734859; EXP PMID:17190832; IMP PMID:18451262; 3 more

GO term: isochorismate synthase activity
Catalysis of the reaction: chorismate = isochorismate.
Identifier: GO:0008909
Synonyms: isochorismate mutase activity
Parent terms: is a intramolecular hydroxytransferase activity
